LINC00609
Homo sapiens, Enrichr library lncHUB lncRNA Co-Expression

Set type: genes whose expression correlates most with the named gene across public RNA-seq samples
Resource: https://amp.pharm.mssm.edu/lnchub/

Genes (100):
PEA15, FEZ1, SYT11, NOVA1, GPM6B, OLIG2, GPM6A, LUZP2, PCDHGA8, DSCAML1, IL17D, ATAT1, SCD5, DCLK2, KLRC3, THRA, GRIA3, HEPACAM, PAQR6, CLIP3, PCDHGA2, CADM2, SHISA7, DSCAM, ADCYAP1R1,
FRMPD3, PCDHGA11, CTNND2, CLASP2, PCDHGC5, TRIM9, DENND5A, PURG, NCAM1, HEPN1, GRIA4, PCDHGA4, MIR9-1HG, TMPRSS5, PCDHGA7, OPHN1, GRIK4, CACNG7, TTYH1, SIRT2, FYN, CRB1, FXYD6, GALNT13, KLHL32,
SOX8, APBA2, FAM181B, PWWP3A, PCDHGA12, CADM4, SOX2, KIF1B, RAB41, PCDHGA6, PCDHGB4, PCDHGB7, GPRC5B, MTSS2, DISP3, PCDHGA3, NLGN2, PHYHIPL, GFAP, RND2, PCDHGA10, CDH20, MAPT, RFTN2, NDRG2,
PCDHGA5, PCDHGB1, APC2, DLL3, CASTOR3P, KCNN3, OLIG1, PCDHGB5, CMTM5, QKI, NKAIN4, SALL2, PCDHGB3, PCDHGA1, PCDH15, RAP2A, PCDHGB6, SHD, TSC22D4, LHFPL4, KCNJ10, BCAN, AMER2, TCF12, SMOC1
